Organism: Homo sapiens
Source: Enrichr library Virus-Host PPI P-HIPSTer 2020
Set type: human proteins that interact, or are predicted to interact, with a virus or viral protein
Resource: http://phipster.org/

Genes (39):
- CSNK2A1 (casein kinase 2 alpha 1)
- YWHAE (tyrosine 3-monooxygenase/tryptophan 5-monooxygenase activation protein epsilon)
- ITGA4 (integrin subunit alpha 4)
- YWHAB (tyrosine 3-monooxygenase/tryptophan 5-monooxygenase activation protein beta)
- ARHGEF4 (Rho guanine nucleotide exchange factor 4)
- ENAH (ENAH actin regulator)
- STAT1 (signal transducer and activator of transcription 1)
- YWHAH (tyrosine 3-monooxygenase/tryptophan 5-monooxygenase activation protein eta)
- CD8A (CD8 subunit alpha)
- CDK2 (cyclin dependent kinase 2)
- BRD4 (bromodomain containing 4)
- PFAS (phosphoribosylformylglycinamidine synthase)
- SRC (SRC proto-oncogene, non-receptor tyrosine kinase)
- WASF1 (WASP family member 1)
- BAG3 (BAG cochaperone 3)
- YWHAQ (tyrosine 3-monooxygenase/tryptophan 5-monooxygenase activation protein theta)
- GRB2 (growth factor receptor bound protein 2)
- TRIB3 (tribbles pseudokinase 3)
- FASLG (Fas ligand)
- LRRK2 (leucine rich repeat kinase 2)
- SRPK2 (SRSF protein kinase 2)
- DIAPH1 (diaphanous related formin 1)
- ATM (ATM serine/threonine kinase)
- RBL2 (RB transcriptional corepressor like 2)
- STAT3 (signal transducer and activator of transcription 3)
- BRCA1 (BRCA1 DNA repair associated)
- YWHAG (tyrosine 3-monooxygenase/tryptophan 5-monooxygenase activation protein gamma)
- ESR1 (estrogen receptor 1)
- RB1 (RB transcriptional corepressor 1)
- GSK3B (glycogen synthase kinase 3 beta)
- FN1 (fibronectin 1)
- EP300 (EP300 lysine acetyltransferase)
- HSP90AA1 (heat shock protein 90 alpha family class A member 1)
- EVL (Enah/Vasp-like)
- YWHAZ (tyrosine 3-monooxygenase/tryptophan 5-monooxygenase activation protein zeta)
- SFN (stratifin)
- RBL1 (RB transcriptional corepressor like 1)
- MDM2 (MDM2 proto-oncogene)
- EZR (ezrin)

Gene set: Human papillomavirus type 92 E2
